Relations of Homo sapiens CREB3L2 in MSigDB transcription factor motif sets, through Pathway Commons

CREB3L2 has its expression controlled by ATF1; CREB1; HAND1; HNF4A; ITGAL; LEF1; MAF; PAX5; PPARA; TFCP2; ZBTB18.